Organism: Homo sapiens
Source: DSigDB
Evidence: approved drug, ChEMBL activity

Targets (1):
- PTGS2 (prostaglandin-endoperoxide synthase 2)

Compound: Valdecoxib
